HNRNPL
Homo sapiens, miEAA, miRTarBase mature

microRNAs (25):
- hsa-let-7b-5p
- hsa-miR-106b-5p
- hsa-miR-16-5p
- hsa-miR-183-5p
- hsa-miR-186-5p
- hsa-miR-193b-3p
- hsa-miR-23b-3p
- hsa-miR-3180-5p
- hsa-miR-324-5p
- hsa-miR-328-3p
- hsa-miR-4719
- hsa-miR-4738-5p
- hsa-miR-4802-3p
- hsa-miR-587
- hsa-miR-615-3p
- hsa-miR-6512-3p
- hsa-miR-6720-5p
- hsa-miR-6721-5p
- hsa-miR-6819-3p
- hsa-miR-6854-3p
- hsa-miR-6877-3p
- hsa-miR-7109-3p
- hsa-miR-877-3p
- hsa-miR-885-5p
- hsa-miR-942-3p
